Disease: Tuberculosis, Multidrug-Resistant
Species: Homo sapiens
Database: DisGeNET, all sources
UMLS: C0206526
Class: Disease or Syndrome

Score 0.1 to 0.3 (4):
MT1JP, RHOF, NCAPG2, RNF34

Score below 0.1, mostly text-mined (63):
DST, INHA, MAS1, VDR, TSC1, TSC2, ABCA4, GNA12, HLA-DRB1, IFNG, URI1, BCAR1, TBC1D1, EMB, PAND1, CASP3, CR2, CRP, CSE1L, CTAA1, CTNND1, DPP4, HGF, HLA-A, HTR1B,
IL1B, IL4, IL6, IL12RB1, IL17A, RPSA, LNPEP, POLA1, SERPINB6, PSMD7, RENBP, RPS12, SELP, SLC11A1, STAT4, TRD, TOP2A, HACD1, GDF15, CAP1, GNLY, SORBS1, FASTK, BRD4, SMUG1,
PRDX5, SIT1, RMC1, IL23A, GDE1, MOV10L1, LRSAM1, RBM45, CACNA1G-AS1, COPD, CHAMP1, MIR155, TMX2-CTNND1
